hippocampal pyramidal layer
Homo sapiens, Harmonizome dataset TISSUES Text-mining Tissue Protein Expression Evidence Scores

A well-defined double layer of pyramidal cells in the hippocampus; their dendrites extend from the stratum oriens to the stratum moleculare. (BRENDA Tissue and Enzyme Source Ontology, BTO_0001066)

Set type: tissue
Association: protein-tissue associations from automated text-mining of biomedical literature
Measurement: association by text-mining

Genes (672):
PVALB, CA4, CALB1, CALB2, GRIA1, CA1, BDNF, GAD2, SST, CA13, GRIN2B, HCN1, CHAT, GRM5, GRM1, GABBR1, RELN, HTR1A, GAD1, NPY, MAP2, MARCHF7, TAC1, CNR1, CCK,
FOS, GRIN2A, TBR1, RBFOX3, GRIK1, GRIA2, PDYN, KARS1, FEZF2, SLC17A7, SLC17A6, CHRNA4, GRIA4, NPS, SLC6A1, SLC32A1, ACHE, HCN2, SYP, CAMK2G, GPHN, CA3, SATB2, SDF4, TH,
GRM2, CA14, TACR1, NGF, NFKBIZ, PENK, BCL11B, MAPT, DLG4, EIF4G2, DCX, KCNQ2, GRIA3, CALM2, CALM1, CALM3, GFAP, HPCA, KCNC1, NTF3, MGAM, APP, SYN1, GDF5, COX5A,
GSX2, NRGN, NRG1, OPRM1, MECP2, ADORA1, SLC1A2, SCN8A, SCN1A, CREB1, NR3C1, NTF4, DRD2, HTT, AACS, TAP1, PAFAH1B1, SLC1A1, EMX1, CDK5, KCNQ3, KCNMA1, GAP43, DISC1, GRIN1,
ERBB4, RICTOR, CRH, GRM4, KCNA2, GRIK2, AGPS, GRIN2D, CASP3, PPP1R1B, INCA1, PPP1R9B, KCNA1, DTNA, JUN, CORT, GYPE, FMR1, GDNF, NGFR, GLS, TECTA, GRM7, NTS, DLX1,
SLC18A3, GABRD, MAP3K11, MAP1B, PSEN1, NECAB1, MAP4, SLC1A3, OTX1, GJD2, EFNA3, TRPC3, ANK3, GLS2, KALRN, HTR3A, DRD1, RTN4, CUX2, LRRTM2, DSCAM, KCNA4, TNR, CA12, PICK1,
GAL, HOMER1, AFDN, ADCY2, GRIN2C, NR3C2, SOD2, TRPC5, SOX5, AIF1, SCN3A, USP46, VIP, DNTT, NEUROD6, SLC17A8, CTNS, HSPA4, DNAH8, NLGN2, ESR1, NDUFB11, NEUROG2, RAC3, CUX1,
SYNPR, RAC1, CRMP1, AKT1, SV2A, SRC, SLC6A4, LGALS4, KCTD18, BOD1, RGS7, PLXNA3, PTPRZ1, ENO2, DNM2, NECTIN1, KCNQ5, EIF2AK3, RAB8B, CPN1, NTN1, ELL, ITPR3, DLX5, RPS3,
VSNL1, ZBTB20, ISL1, SEMA3A, PDE10A, GLB1, TRPC4, PTGS2, BSN, PAX6, NLGN3, NSF, BAX, FGF2, TRPV1, PORCN, NEFL, GPM6A, HCN4, ITPR1, ADA, MGLL, GABRA5, HPCAL1, DGCR8,
STMN2, MTOR, DTNBP1, PANX1, SPTBN4, GRM8, ARC, EFR3A, CRHR1, KCNIP4, BCHE, ICAM5, NOTCH1, ASCL1, GRIK4, FAAH, APOE, SLC30A3, DSCAML1, SYNGAP1, PNOC, DBN1, CELF4, NCAM1, CNTN2,
NES, NOL12, SLC12A1, DECR1, LRRTM1, PSEN2, RGS4, SLC4A8, CA2, ESR2, BCS1L, ADCYAP1, LIN7B, KCNH3, PREP, FOXG1, SP8, SSTR1, TAOK2, AUTS2, CACNG5, KCNN3, FOXP1, RYR1, CNTN6,
NETO1, NECAB3, LHX5, DLG1, PTK2B, CDH2, SSTR2, SEMA4G, LXN, KCNAB1, IGF1, PLAAT5, ACTN2, SEMA6C, CHRNA7, TRAK2, CAST, SYNPO, THY1, GNAQ, PTN, TUBA1A, BACE1, DSE, DOCK7,
ACD, GLUL, GPR88, LRP8, SRR, VLDLR, SCGN, UNC5D, EPHB3, PRKCI, ZNF345, AGO1, CDH8, GALR1, SHH, CHRM1, EPHA4, LHX6, NDFIP1, SV2B, PLXNA4, CNTF, ALG10, KCNJ9, CPE,
AKAP7, DGKB, KCNB2, RLN3, KCNK9, CAMK2A, NETO2, CLU, CPSF4, LRRTM4, TMEM11, ADGRA1, PPP1R12A, SCG2, HRH3, B3GNT1, ADAP1, DPP6, DBH, SYT1, CCKBR, ZACN, KCNV1, NRTN, AHSG,
CDC42, CNOT2, DRD4, CELSR3, NECAB2, MICAL1, KCNC2, FEM1C, KCTD8, ALDH5A1, NKX2-1, SSTR4, HTR2C, SCN1B, DNAAF4, BCAN, B4GALNT1, NRP2, GPR155, SERPINE2, SOCS2, DCDC2, KCNK5, SHISA9, MAOB,
NEFM, PLXND1, CC2D1B, UBE3A, SEMG1, SLC4A10, PTX4, PLK2, TEX2, PRNP, MAPK10, PARP2, SHANK3, SV2C, APOD, CSN1S1, NRCAM, KCNH5, TRPV4, FYN, SVOP, CDK16, SEMA3F, CHGB, RBM10,
YTHDC1, CPLX2, PRSS12, SLC38A1, CTSD, GPR176, ADORA2A, FOXP2, PAK3, RGS14, YIF1B, TAMALIN, MAPK8, ADK, TXN2, DDN, NEUROD1, SULT2A1, KCNN2, STAU1, CELSR2, NXF5, CPEB2, ITPKB, YY1AP1,
LRRK2, DAD1, CDC42EP4, RHOQ, ROBO1, TPH1, ZMYND19, SPTAN1, NXPH4, GJA1, SLC39A3, SEZ6, INS, PEBP1, RND2, ARHGEF9, RAPGEF2, P2RX2, COA8, PPP1R1A, CHMP2B, GSK3B, PTBP1, DPYSL5, CDC42EP3,
CALY, PLAT, CASK, TSC2, CLSTN3, PAM, TYRO3, NTAN1, KCNA6, KIF17, DACT1, SPOCK1, NTRK2, P2RX7, KCNK3, AKAP6, AVPR1B, GNA15, PREPL, GBP3, GNA11, TFAP2E, PNPO, GPX1, PGLYRP3,
CLTC, LGI1, TUBA1C, PHF1, SNTG2, FOSB, STXBP5L, AAK1, GPX5, CYP46A1, MNX1, SNAP25, KCNJ12, MADD, MFN1, EFNA2, GPX4, CTXN2, KCNJ2, RCOR2, CHGA, ABAT, CNTFR, HCRT, HDC,
CAMK4, TSN, EPHA5, PCDH11Y, MEA1, SLC38A2, JAKMIP1, NELL2, ASIC1, TENM1, CTBS, CHN1, RGS10, HTR5A, NOS1, PCDH11X, POMC, EOMES, ADRA2C, ATP2A3, KDM5C, DOP1B, MOB4, ARX, NEFH,
STEAP2, TSNAX, IARS1, ABI3BP, TSPO, NCAN, PRDX3, NIPSNAP1, RASGRP1, TRPC6, NTN4, HMOX1, MAZ, ADRA2A, CDH7, IL1B, DCPS, KIF20B, EPHA7, PEX5L, ATL1, CDH4, RORB, CAGE1, KCNH4,
NEXN, ATOX1, SRPX2, MCHR1, PSENEN, TP53, HYCC1, SLC17A5, HCN3, MEIS2, PPM1F, HTR4, SGK1, ZNF503, ADORA3, LSM10, GNPTAB, RAB3A, MFSD8, STXBP1, TACR3, EPHB2, WNK2, SHANK2, TARP,
SLC6A2, STRN4, PDXK, DCC, ZBTB18, TRAK1, HLA-DOB, ARHGAP44, LATS1, POU4F2, CLCN2, ADAM23, AQP4, ITPKA, FAIM2, ZFP64, CDH19, NPAS4, CTSS, BCL2L1, CNTNAP2, FGFR1, MAP1A, GABARAP, ABLIM1,
ENTPD5, IGSF9, RALB, DRAXIN, CTNNA2, TFIP11, SPOCK3, KCNJ11, PYY, EN1, XPR1, ATP2B3, QPCT, ALB, LHX8, APEH, CALCA, TRHDE, TMEFF1, CHRM4, SYT4, PPP1R9A, KCNH1, PTPA, SLC35D3,
FGF1, VIPR1, SLC6A6, OPRL1, PLXDC2, TNF, CPA6, NDUFAB1, S100B, L1CAM, PRKAR2B, JPH3, GCKR, APBB2, CAMKK2, CAMK2B, CXCL12, GALR2, PDE4A, UNC5C, GRIN3A, CRYGD, SOX1, RCOR1, PANX2,
NEUROD2, HAP1, DPYSL3, MKLN1, SNAP23, CMC2, CARTPT, LHB, ELANE, CASP9, SEPTIN7, KCTD12, KCNJ3, MAOA, ENDOG, BEST1, MDGA1, SRGAP1, NELFB, PTCH1, GRP, SPOCK2
